Organism: Homo sapiens
Source: Harmonizome dataset GO Biological Process Annotations 2025
Set type: biological process
Association: gene-biological process associations from curated gene annotations
Measurement: association by literature curation

Genes (33):
- BRD3 (bromodomain containing 3)
- CDC73 (cell division cycle 73)
- COL11A1 (collagen type XI alpha 1 chain)
- COL12A1 (collagen type XII alpha 1 chain)
- COL4A2 (collagen type IV alpha 2 chain)
- COL6A1 (collagen type VI alpha 1 chain)
- COL7A1 (collagen type VII alpha 1 chain)
- COL8A1 (collagen type VIII alpha 1 chain)
- CTR9 (CTR9 component of Paf1/RNA polymerase II complex)
- FN1 (fibronectin 1)
- HMGA2 (high mobility group AT-hook 2)
- INHBA (inhibin subunit beta A)
- ITGA4 (integrin subunit alpha 4)
- ITGA5 (integrin subunit alpha 5)
- ITGA7 (integrin subunit alpha 7)
- ITGAV (integrin subunit alpha V)
- ITGB2 (integrin subunit beta 2)
- ITGB5 (integrin subunit beta 5)
- LAMA4 (laminin subunit alpha 4)
- LAMB1 (laminin subunit beta 1)
- LAMB3 (laminin subunit beta 3)
- LEO1 (LEO1 component of Paf1/RNA polymerase II complex)
- MIXL1 (Mix paired-like homeobox)
- MMP14 (matrix metallopeptidase 14)
- MMP15 (matrix metallopeptidase 15)
- MMP2 (matrix metallopeptidase 2)
- MMP8 (matrix metallopeptidase 8)
- MMP9 (matrix metallopeptidase 9)
- NODAL (nodal growth differentiation factor)
- PAF1 (PAF1 component of Paf1/RNA polymerase II complex)
- RTF1 (RTF1 homolog, Paf1/RNA polymerase II complex component)
- SETD2 (SET domain containing 2, histone lysine methyltransferase)
- VTN (vitronectin)

Gene list: endodermal cell differentiation
The process in which a relatively unspecialized cell acquires the specialized features of an endoderm cell, a cell of the inner of the three germ layers of the embryo. (Gene Ontology, GO_0035987)
Link: http://amigo.geneontology.org/amigo/term/GO:0035987
